Organism: Homo sapiens
Source: GenCC gene-disease validity submissions

Genes (1):
- RYR1 (ryanodine receptor 1): supportive (autosomal dominant, Orphanet) PMID:30842289

Disease: calf-predominant weakness-gastrocnemius medialis atrophy-distal myopathy
Identifier: MONDO:0979362
